Gene list: PMC10019710-pone.0281637.s005.xlsx-RA Up MF-Genes
Species: Homo sapiens
Database: Enrichr library Rummagene signatures
Study: PMC10019710
Set type: gene sets mined from supplementary tables of open-access papers
Resource: https://rummagene.com/

Labelled up (24):
PGM3, OASL, CXCL3, SACS, CYP1B1, CD200, CCNA2, CXCL2, SMURF2, SNX16, B4GALT5, HMGB2, ACVR2A, LCOR, EDA, ADAMDEC1, SLC26A8, CXCL1, ABCA1, NFIL3, ANXA3, SLC22A4, ARG2, RGS2
